Organism: Caenorhabditis elegans
Source: Gene Ontology annotations
Aspect: molecular function
Evidence codes: IEA electronic annotation

Genes annotated directly (1):
- Y92H12BL.5: enables, IEA

GO term: diphosphoinositol-polyphosphate diphosphatase activity
Catalysis of the reaction: diphospho-1D-myo-inositol polyphosphate + H2O = 1D-myo-inositol polyphosphate + phosphate.
Identifier: GO:0008486
Synonyms: diphospho-myo-inositol-polyphosphate diphosphohydrolase activity; diphosphoinositol polyphosphate phosphohydrolase activity; diphosphoinositol-polyphosphate phosphohydrolase activity
Parent terms: is a pyrophosphatase activity
Child terms with annotated genes: inositol diphosphate pentakisphosphate diphosphatase activity (1)
